microRNA set: hyaluranon cable (GO:0036117)
Species: Mus musculus
Database: miEAA, GO Annotations indirect mature

microRNAs (23):
mmu-miR-340-5p, mmu-miR-5127, mmu-miR-3110-5p, mmu-miR-1896, mmu-miR-150-5p, mmu-miR-291a-3p, mmu-miR-302d-3p, mmu-miR-3085-3p, mmu-miR-294-3p, mmu-miR-302a-3p, mmu-miR-5125, mmu-miR-324-3p, mmu-miR-129-1-3p, mmu-miR-105, mmu-miR-1971, mmu-miR-24-3p, mmu-miR-295-3p, mmu-miR-302b-3p, mmu-miR-3064-5p, mmu-miR-129-5p, mmu-miR-129-2-3p, mmu-miR-1981-5p, mmu-miR-5101
